Gene list: arid5b
Species: Homo sapiens
Database: Harmonizome dataset GeneRIF Biological Term Annotations
Description: AT rich interactive domain 5B (MRF1-like). This gene encodes a member of the AT-rich interaction domain (ARID) family of DNA binding proteins. The encoded protein forms a histone H3K9Me2 demethylase complex with PHD finger protein 2 and regulates the transcription of target genes involved in adipogenesis and liver development. This gene also plays a role in cell growth and differentiation of B-lymphocyte progenitors, and single nucleotide polymorphisms in this gene are associated with acute lymphoblastic leukemia. Alternatively spliced transcript variants encoding multiple isoforms have been observed for this gene. [provided by RefSeq, Sep 2011] (NCBI Entrez Gene Database, 84159)
Set type: biological term
Association: gene-biological term associations from literature-supported statements describing functions of genes
Measurement: association by literature curation

Genes (4):
IKZF1, ARID5B, CEBPE, CDKN2A
